GO term: SOSS complex
Species: Mus musculus
Database: Gene Ontology annotations
Description: A protein complex that functions downstream of the MRN complex to promote DNA repair and the G2/M checkpoint. The SOSS complex associates with single-stranded DNA at DNA lesions and is composed of SOSS-B (SOSS-B1/OBFC2B or SOSS-B2/OBFC2A), SOSS-A/INTS3 and SOSS-C/C9orf80.
Identifier: GO:0070876
Parent terms: is a nuclear protein-containing complex
Aspect: cellular component
Evidence codes: IBA biological aspect of ancestor; IEA electronic annotation; ISO sequence orthology; ISS sequence or structural similarity

Genes annotated directly (4):
- Inip (INTS3 and NABP interacting protein): part of, IEA; ISS; IBA; ISO
- Ints3 (integrator complex subunit 3): part of, ISS; IEA; ISO
- Nabp1 (nucleic acid binding protein 1): part of, ISS; IBA; IEA; ISO
- Nabp2 (nucleic acid binding protein 2): part of, ISS; IBA; IEA; ISO
